Organism: Xenopus tropicalis
Source: Gene Ontology annotations
Aspect: molecular function
Evidence codes: IEA electronic annotation

Genes annotated directly (1):
- chst3: enables, IEA

Further genes annotated to more specific terms (17):
chst1, chst7, hs2st1, hs3st1, hs3st1l, hs3st3a1, hs3st5, hs3st6, hs6st1, hs6st2, hs6st3, LOC116407726, LOC116408044, ndst1, ndst2, ndst3, ndst4

GO term: proteoglycan sulfotransferase activity
Catalysis of the reaction: 3'-phosphoadenosine 5'-phosphosulfate + proteoglycan = adenosine 3',5'-bisphosphate + proteoglycan sulfate. A proteoglycan is a glycoprotein whose carbohydrate units are glycosaminoglycans.
Identifier: GO:0050698
Synonyms: proteoglycan sulphotransferase activity
Parent terms: is a sulfotransferase activity
Child terms with annotated genes: chondroitin sulfotransferase activity (2); heparan sulfate sulfotransferase activity (15); keratan sulfotransferase activity (2)
